negative regulation of lamellipodium assembly
Gallus gallus, Gene Ontology annotations

Any process that decreases the rate, frequency or extent of the formation of a lamellipodium, a thin sheetlike extension of the surface of a migrating cell.

Identifier: GO:0010593
Parent terms: is a regulation of lamellipodium assembly; is a negative regulation of plasma membrane bounded cell projection assembly; is a negative regulation of lamellipodium organization
Regulates: negatively regulates lamellipodium assembly
Aspect: biological process
Evidence codes: IEA electronic annotation

Genes annotated directly (2):
- SLIT2 (slit guidance ligand 2): involved in, IEA
- ABI3 (ABI family member 3): involved in, IEA
